Set: hsa-miR-548d-3p
Species: Homo sapiens
Database: Harmonizome dataset TargetScan Predicted Nonconserved microRNA Targets
Link: http://www.targetscan.org/cgi-bin/targetscan/vert_70/targetscan.cgi?mirg=hsa-miR-548d-3p
Set type: microRNA
Association: target gene-microRNA associations predicted using nonconserved miRNA seed sequences
Measurement: association by computational motif search

Genes (1119):
PRKAR2B, FOXN2, SYT4, INPP4A, TLE5, RIF1, WWP1, KIFC1, MAP3K20, COPS3, LRRK2, GPN3, ZCCHC10, PTGR2, RPS20, CNTLN, EMP2, PRMT2, HTATIP2, PLGRKT, SRP54, HIPK2, CIPC, IER3IP1, ZNF781,
OTUD7B, TP53BP2, LHFPL3, NUP98, CLIC2, CCL28, POC1B-GALNT4, CCDC152, PDCL3, VCF2, PTPRZ1, MRPL43, MSH4, TMPRSS15, INPP5A, LIN54, GALNT4, SNX12, POLR1A, C6orf89, CCNYL1, TMC7, MPZ, STOML2, CCDC34,
SMC1B, SGO2, PARP11, RGPD1, ZNF614, NPRL3, DOCK6, LRRC37B, AGTPBP1, ZNF468, SPATA31A6, PLAGL2, CDH6, RBM18, FSIP2, TCP11L2, GUCA1B, KIAA0232, BBS9, ERI1, SUPT3H, IL6, ZNF28, L2HGDH, PPM1B,
GPR82, IQGAP2, RPS27A, ACYP1, CHUK, RBL2, SEMA4B, PHF19, GIPC2, CRTAP, FUBP3, ENO4, FANCA, TCERG1, SMIM14, TICRR, SCN9A, LRRC18, ALKBH1, ST6GAL2, CYS1, ZNF626, ZNF623, HOOK3, TLL1,
SPATA31A1, ODF2L, PCTP, GBA3, CLP1, TULP3, TANK, TNRC18, C18orf54, VCAM1, CCNC, EGLN1, RP2, EFEMP1, WNT5A, CLLU1-AS1, ZBBX, ACADM, SETD3, INTS7, FAM169A, EIF1AX, ZNF695, ZBTB37, TPM3,
PLPP2, SPATA31A7, ALYREF, MYCT1, TNFSF11, PID1, AKT1, CEP295, RAB1A, SPATA31A3, SPATA31A5, QTRT1, ROBO1, SEPTIN8, ZDHHC13, KRT10-AS1, STAC, BBS2, PLEKHA1, TRMT5, FHIP1A, RBM46, CREBRF, PCDH11X, RCC1L,
GPSM2, ANKRA2, LSM11, SRPK2, ANO7, DHFR, ZNF529, CPEB4, SBSPON, NKAIN3, AFF2, PLAC8, PPID, FGA, CTXN2, BUB3, TNFRSF10A, RFC5, CKAP2, AFAP1L2, HOXD8, BPI, KRT222, RNLS, HDAC8,
SLC13A1, ZNF701, MAU2, RIOX2, TRIM24, PSPC1, SUPT7L, ASAH1, SAR1B, LRRC31, TMEM158, LARP1B, ZNF648, LOXL2, SNX15, RHOA, ELMOD2, ITPA, ZNF561, RPL31, VKORC1L1, ZNF160, SLC10A4, CCDC191, CCDC71L,
TAX1BP1, LARP4, SMO, MDM2, CR1, FMN2, FBLN2, LARS1, DCUN1D3, ARPC1A, SCCPDH, RNF212, STAM2, RFXAP, STK40, RETSAT, ATP6AP2, ARF4, MSX2, CCZ1, ICE2, PI4K2B, LEF1, PRR11, LRRCC1,
LAP3, LOC100507462, FYTTD1, SYT10, INTS14, THBS1, RGMB, OTUD1, SUDS3, CHMP1B, KRTAP2-4, NLGN3, CCNI2, ZNF490, KATNBL1, YWHAG, PPIB, COPS2, EMILIN1, THAP1, SGPL1, CD55, SLC6A14, HMGCS1, WDR44,
VPS29, C12orf60, NAALADL2, TRAPPC10, EREG, PEDS1-UBE2V1, UBE2D1, SLC68A1, TAF9, CCNJ, DDX6, ACTB, STARD9, UBAP2L, ANKUB1, DAZAP1, LAMP3, ARL6IP5, HMGB2, SLC19A3, GLE1, HOXB7, GK, MAP3K5, TRIB2,
GYS2, YIF1B, EIF1, BRI3BP, CCNE1, RPS6KA6, CA13, COX16, INIP, G2E3, HDHD2, TNFAIP1, TMEM63B, UBE2V1, TES, MCM9, CCNB2, CASP6, RALYL, C6orf62, SDHAF3, ZNF850, CETN3, LSM14A, SYNJ2BP-COX16,
MLLT3, KIN, CBLN4, FAM174A, PAK1IP1, CCDC127, SOCS5, ARMC10, TMEM170B, ABCA8, RASD1, PANK1, CEP162, VPS13A, VPS13C, WNT3, SLC66A3, DND1, MAML1, MTCP1, FBXL20, PPP1R14C, AEBP2, LIMCH1, RINT1,
TBC1D12, TRAPPC13, CNPY2, IGFBP3, DNAJB12, PLSCR1, ATP6V0A2, FBXO36, SLC7A5, LDAH, XIAP, PTBP3, UBR5, FAM114A2, NOL10, CBR4, MMP12, DCAF17, NEUROD1, SPINT2, TP53, POLE4, CPAP, SIMC1, FBN2,
MPP7, RMI1, GPRIN3, COQ7, ZNF347, ZBTB38, DTNA, ATF2, HBS1L, KCNJ2, RAP2B, CCL7, IQCC, BTLA, DHX57, P3H1, TMEM225, NUSAP1, RCOR3, SLC33A1, ZMAT1, LOX, SPDYE1, KLF11, SLC25A16,
HCN1, UACA, RB1CC1, SMCHD1, UIMC1, OSGEP, SOCS6, RUBCNL, VASP, NEDD4, SPCS2, BMPR1A, ZNF830, PAXIP1, GLDC, SKIL, FSD1L, NCOA7, YWHAE, PIR, TTC14, TWSG1, MRPS16, TMEM50B, SPATA6,
HOXD1, KLF2, SALL1, QNG1, RAD51B, HSD17B13, PSMD1, CERS2, CT55, NSUN6, SPG7, PMP2, CYBB, ABCA10, SLITRK4, IRF2BP1, TTC31, BAMBI, LANCL3, NLRP4, LOXL1, MAGOHB, PPP4R4, BTBD10, ERAP2,
MYO9B, IKZF5, CLCN4, ZFAND4, LGR4, FERMT1, OXCT1, TDRD1, ATF7, NCBP1, WTAP, P4HA3, TRPC3, MITF, MAGEA8, ACTG1, SCG5, MED20, ALK, VMA22, SPDYE5, GDA, HMCN1, ARGLU1, GOLGA6L9,
TLR2, FKRP, COG6, IDS, POLD3, PGRMC1, PHTF2, SLC18B1, RNF182, SYT16, AFG1L, CD70, OCLN, TYW3, TMEM263, ANO3, SPATA31C2, SPATA31C1, SPRY1, TRPC1, ADGRG2, CADM2, TRAPPC3L, YPEL5, FZR1,
TDG, ASXL1, TFAP4, EEIG1, PGPEP1, ZNF493, RNF207, EPHA2, LRP2, CFAP65, SFRP1, FAM193B, CAMK2D, ZNF547, SRCAP, PSAP, NUFIP2, KPNA1, UBE4A, PDE5A, CD84, PRXL2A, RCC2, IFT38, RRAS2,
CAPZB, TTC32, NELL1, DNAJB9, KCTD5, RARRES1, STK32B, ST8SIA1, CENPQ, TP53TG3, IFT80, RSPH1, ZFAND6, TERF1, ZFP36L2, FN1, RPS6KA3, COX18, GSG1, TSC22D2, TRPV1, CXCL6, TP53TG3B, TSEN15, DENND5A,
CRLS1, MARCHF7, SPICE1, QKI, TMT1A, LNP1, CDH5, NUAK1, VCPKMT, E2F1, IFIT2, GSTCD, IVNS1ABP, BARX2, GON7, ZNF680, RNF186, ZBTB21, SDR16C5, RTL8A, ARLN, PELI1, GCK, KIF5B, SLC1A1,
BEND4, SYT6, CLMN, MEAF6, MRPS17, NCOA5, FCHSD2, POGZ, PDGFC, TMTC2, PDE7A, MKNK2, WWC2, NSD3, ZNF875, KLHDC10, ABL1, CTBP1, EEA1, DCLK1, EXTL2, HIF3A, ASAP1, TM2D1, ABCG1,
LRRC40, LRRC47, COIL, UNC79, CCSAP, ZNF816-ZNF321P, ACVR2A, DHRS7C, FZD6, JPH1, SHTN1, GALNT11, PARPBP, GEMIN8, PYGL, HOXD13, ANGPTL2, RPE, IFT57, PDE8A, OSBPL10, SLC10A7, SBF2, HSP90B1, B3GNT4,
GPD1L, RAB23, MGARP, FKTN, PRKAB2, SIKE1, DCUN1D2, DCDC1, DUSP10, WDTC1, ARHGEF7, TGFBR3, CISD1, ZNF90, FPR2, PRKAG2, RBM34, NKX2-1, WDR33, CCDC14, INO80C, BICD2, CDK7, DMC1, FAS,
GUCY1A1, KIAA0586, PPM1D, TRMT1L, TBC1D7, USP48, TSTD2, BZW1, LDB3, ARID1B, ZNF721, NIN, BTBD3, GCNT4, GAGE1, RAB6A, NAT1, AMMECR1, WNK3, TTC19, THBD, CLSPN, HELZ, IL19, NASP,
SVBP, LOC100506688, KRAS, PBK, UBE3C, CXCR4, ZNF706, BDH1, FOXP2, ABHD17C, PDCD7, RABL6, AK9, DDX5, SLC7A8, CGGBP1, LACTB, SMG7, SLX1A, SLX1B, GRIK1, CAST, RIGI, KLHL20, SPIN3,
BOD1L1, PRDX6, ANKRD45, MC2R, NCK1, CDC73, CDK14, TMEM123, COX15, ASCC1, RGL4, C1GALT1C1, FABP3, MED18, SLC30A7, KBTBD6, SLC25A41, ADTRP, CNTNAP2, IGFL2, FIGNL1, MAP9, SOX7, ZNF583, PIGK,
ZNF845, TMEM229A, FEZ2, RALGPS2, POMP, GIGYF1, LRRC8C, PHKA1, PLCB1, GKN1, MSH3, TNPO3, STRN3, PRR14L, JADE1, SPCS3, AHCYL2, GGA1, RAB33B, SLC35F2, PAQR9, USP9X, LSAMP, SSX2IP, CDK2AP1,
LSM5, RYK, IPMK, USP15, SCUBE2, ARL13A, SLC4A7, IGSF5, DMRTA1, FAM135A, DST, TNFRSF21, TAF7L, ARG2, TMED5, TMEM68, C5orf24, LEPROT, TSLP, KLHL8, CNTF, ARHGAP21, ARHGAP29, CHN2, ALDH1L2,
CDH2, SLC7A2, PHF21B, OGA, PPP1R3G, GALNT1, SLC25A21, MMRN1, KAT2B, FXYD7, CTTN, ILRUN, PHF5A, POLR1H, ATP2A2, GNAL, PLK2, CD69, SMIM7, SERPINF2, CUBN, RPS6KA5, ELK4, TNFRSF9, SLC5A12,
ANKRD34C, ANKRD34B, RBM4, CCSER1, GCSH, MSN, DCUN1D5, MARCHF2, TMEM100, ZNF800, CASP1, PGAM5, POPDC1, NEK1, IYD, ZSCAN5B, CYB5R4, CFL2, CCDC112, ATM, SNRPA, DDX60L, SNX24, BIK, SMARCA2,
FYB1, PRKCI, CEMIP2, CNOT7, POP1, TRMT11, SLC60A1, ARMC8, DENND11, PLEKHA3, NOM1, BRIP1, NPY2R, MPHOSPH8, IFT70A, SIPA1L2, PDX1, SSBP4, TRIM6, PLCD3, CAB39, NR5A2, SYNGR2, GARRE1, HERC5,
EGR1, TLCD5, DCAF6, KLF5, KLF9, MTFR1, UHRF1, CDC20B, CSNK1G3, LDLR, SULF1, TASP1, INSR, DEK, DTWD2, WDFY1, FUT8, CTNND2, TMX3, HTR4, RNF149, ANGPTL1, ZFP30, NCS1, PFKFB2,
RETREG1, PPP1R2, LIMD1, OXT, NMNAT3, FBXW2, TLK1, SENP3, FHL5, SNTB1, CCDC149, SS18, GLCE, SBNO1, MAP7D3, RGS7BP, CD164, RBPJ, NUP54, TRIM36, CELF1, ENAM, CYB5R1, HIBCH, SEC61G,
GNAI3, DIPK2B, JAGN1, STXBP6, ARID4A, ARHGEF38, TBX4, CHTOP, RASAL2, TCF20, SLC35A3, NBPF11, ZSCAN30, AP1AR, BCL2L11, BLOC1S6, YBX1, ROCK2, KBTBD7, PLEKHF2, MAD2L1, MRPL19, DENND1C, ADARB2, IL1B,
CLEC4D, ADNP2, PAWR, FAM8A1, ZNF135, TMEM107, CPD, BOLL, WDR70, BAG5, NAP1L5, PLOD2, KAZN, METTL14, SETD7, PROM2, ZNF804A, BMP6, GRPEL2, CAMSAP2, ATG16L1, XPNPEP3, C14orf39, COXFA4, MFAP1,
OFD1, MED14, OLFM1, FREM2, COLGALT2, UTP15, CASP3, UNC13C, EXO1, ADAMTS2, PDE6D, COL4A1, KDM3B, AKAP17A, ZNF280A, DIS3L2, CDC37L1, RPL10, TLR5, MYH15, PCBP2, IWS1, EGF, MTMR11, GCFC2,
SOCS4, ASIC2, PCMTD1, HS2ST1, TMEM43, EIF4B, SAFB, ADAM10, NUCKS1, ZNF418, STIP1, VAV2, NLGN1, PTHLH, RWDD2A, KLK4, RMDN1, SCARF1, SH3GLB1, STAT5B, DENND2A, ATAD2, FRAT1, ERO1B, LUC7L,
TMEM64, MIEF2, PHF21A, LRRIQ3, KLHL2, UTP3, SMAD6, CDC5L, FBXO30, DFFB, TRMT2B, RUFY3, EXOSC3, LRRFIP2, ADGRF3, MMP7, EIF3F, FAF2, BICRAL, POLK, CHRDL1, ALDH1A3, EYA4, BTF3L4, PRR27,
DNAAF5, SDK1, ACTR2, STC1, HMGN3, SLC28A3, B3GALNT1, AKIP1, FRA10AC1, TNFSF10, APEX1, TCP1, GPR137B, IFNAR1, PSD3, RYBP, SLC35G1, NDST3, DACH1, EGFL6, NIPSNAP3B, KMT2D, ZCCHC3, ZCCHC4, RNF10,
COL4A3, PTPRR, ATP13A3, LRFN4, GNAI2, PCDHB14, TLE4, MMGT1, PDE12, CCDC169-SOHLH2, HSDL1, TEX2, IQGAP1, MYB, MRAP2, F5, MELTF, SATB2, SOHLH2, PSPH, PDE4A, CADPS2, ACACB, SLC25A30, RNASEH2B,
ZNF273, SAMD8, TLR10, COMMD10, CKAP4, GART, FAM20B, ZNF549, PRAMEF17, SMKR1, OLR1, ARHGAP20, MSL2, ANGEL2, AKAP11, SMG8, GABRG3, AHSA2P, MMP16, KIF1B, MDN1, TMEM52B, ADAMTS19, RCN1, ZNF483,
XTBD1, C8orf44-SGK3, RAC1, CHD2, TBC1D4, TCIM, HYCC1, HEPACAM2, CIT, SH3RF1, ATF1, GFPT1, ECHDC1, SGK3, RBM3, NUDT3, CCDC68, SLC25A46, TCF7L1, C4orf46, EXO5, SEMA6B, FGD5, RBM12, CCDC117,
NUCLEOLIN, DNMT3A, REXO2, INO80E, CD44, SMARCA5, TRHDE, EEF2K, MORF4L1, CBFB, ATP5PB, XRN2, PPP1CC, GPR88, RPS10-NUDT3, CADM1, FAXDC2, DPY19L4, PANK3
